# short stature, hearing loss, retinitis pigmentosa, and distinctive facies

Organism: Xenopus laevis
Source: Alliance of Genome Resources disease annotations
Evidence codes: IEA electronic annotation

A syndrome that is characterized by short stature, brachydactyly, dysmorphic facial features, hearing loss, and visual impairment and that has material basis in homozygous or compound heterozygous mutation in the EXOSC2 gene on chromosome 9q34.

Associated genes (2):
- exosc2.L (exosome component 2 L homeolog): implicated via orthology, IEA based on EXOSC2 (Hsa)
- exosc2.S (exosome component 2 S homeolog): implicated via orthology, IEA based on EXOSC2 (Hsa)

Identifier: DOID:0081175
Synonyms: EXOSC2-related condition; RETINITIS PIGMENTOSA-HEARING LOSS-PREMATURE AGING-SHORT STATURE-FACIAL DYSMORPHISM SYNDROME; SHRF
Parent terms: is a autosomal recessive disease; is a retinitis pigmentosa; is a syndrome; is a Facies; is a Hearing Loss; is a Dwarfism
